Organism: Homo sapiens
Source: GTRD 20.06 (part 3 of 9)
Method: at least one ChIP-seq meta-cluster of the factor in the promoter, -1000 to +100 bp from the transcription start site

Bound genes, continued:
DMAP1, DMC1, DMD, DMGDH, DMKN, DMPK, DMRT2, DMRT3, DMRTA1, DMTF1, DMTF1-AS1, DMTN, DMWD, DMXL1, DMXL2, DNA2, DNAAF1, DNAAF10, DNAAF11, DNAAF19, DNAAF2, DNAAF3, DNAAF4, DNAAF4-CCPG1, DNAAF5,
DNAAF6, DNAAF8, DNAAF9, DNAH1, DNAH10, DNAH11, DNAH12, DNAH14, DNAH17, DNAH2, DNAH5, DNAH5-AS1, DNAH7, DNAH8, DNAH9, DNAI1, DNAI3, DNAI4, DNAI7, DNAJA1, DNAJA2, DNAJA2-DT, DNAJA3, DNAJA4-DT, DNAJB1,
DNAJB11, DNAJB12, DNAJB13, DNAJB14, DNAJB2, DNAJB4, DNAJB5, DNAJB5-DT, DNAJB6, DNAJB9, DNAJC1, DNAJC10, DNAJC11, DNAJC12, DNAJC13, DNAJC14, DNAJC15, DNAJC16, DNAJC17, DNAJC18, DNAJC19, DNAJC2, DNAJC21, DNAJC24, DNAJC25,
DNAJC25-GNG10, DNAJC27, DNAJC27-AS1, DNAJC3, DNAJC3-DT, DNAJC30, DNAJC4, DNAJC5, DNAJC5B, DNAJC6, DNAJC7, DNAJC8, DNAJC9, DNAJC9-AS1, DNAL1, DNAL4, DNALI1, DNASE1, DNASE1L1, DNASE1L2, DNASE1L3, DNASE2, DNASE2B, DNER, DNHD1,
DNLZ, DNM1, DNM1L, DNM2, DNM3, DNMBP, DNMBP-AS1, DNMT1, DNMT3A, DNMT3B, DNPEP, DNPEP-AS1, DNPH1, DNTTIP1, DNTTIP2, DOC2A, DOC2B, DOCK1, DOCK10, DOCK11, DOCK2, DOCK3, DOCK4, DOCK5, DOCK6,
DOCK7, DOCK7-DT, DOCK8, DOCK9, DOHH, DOK1, DOK2, DOK3, DOK4, DOK5, DOK6, DOK7, DOLK, DONSON, DOP1A, DOP1B, DORIP1, DOT1L, DPAGT1, DPCD, DPEP2, DPF1, DPF2, DPF3, DPH1,
DPH2, DPH3, DPH5, DPH5-DT, DPH6, DPH6-DT, DPH7, DPM1, DPM2, DPM3, DPP10, DPP3, DPP4, DPP6, DPP7, DPP8, DPP9, DPPA2, DPPA4, DPPA4P2, DPY19L1, DPY19L2, DPY19L2P1, DPY19L2P2, DPY19L2P3,
DPY19L3, DPY19L3-DT, DPY19L4, DPY30, DPYD, DPYD-AS1, DPYS, DPYSL2, DPYSL3, DPYSL4, DQX1, DR1, DRAM1, DRAM1-AS1, DRAM2, DRAP1, DRC1, DRC10, DRC11, DRC12, DRC2, DRC3, DRC4, DRC5, DRC7,
DRC8, DRC9, DRD1, DRD3, DRD4, DRD5, DRG1, DRG2, DROSHA, DSC2, DSCAM, DSCAML1, DSCC1, DSCR4, DSCR8, DSCR9, DSE, DSEL, DSEL-AS1, DSG1-AS1, DSG2, DSG2-AS1, DSN1, DSP, DSP-AS1,
DST, DSTN, DSTYK, DTD1, DTD2, DTL, DTNA, DTNB, DTNBP1, DTWD1, DTWD2, DTX1, DTX2, DTX3, DTX3L, DTX4, DTYMK, DUBR, DUOX1, DUOX2, DUOXA2, DUS1L, DUS2, DUS3L, DUS4L,
DUSP1, DUSP10, DUSP11, DUSP12, DUSP13B, DUSP14, DUSP15, DUSP16, DUSP18, DUSP19, DUSP2, DUSP22, DUSP23, DUSP28, DUSP29, DUSP3, DUSP4, DUSP5, DUSP6, DUSP7, DUSP8, DUSP9, DUT, DUT-AS1, DUX4L34,
DUXAP11, DVL1, DVL2, DVL3, DXO, DYDC1, DYDC2, DYM, DYM-AS1, DYNC1I1, DYNC1I2, DYNC1LI1, DYNC1LI2, DYNC1LI2-DT, DYNC2H1, DYNC2I1, DYNC2I2, DYNC2LI1, DYNLL1, DYNLL2, DYNLL2-DT, DYNLRB1, DYNLRB2, DYNLT1, DYNLT2,
DYNLT2B, DYNLT3, DYNLT4, DYNLT5, DYRK1A, DYRK1B, DYRK2, DYRK3, DYRK3-AS1, DYRK4, DYSF, DZANK1, DZIP1, DZIP1L, DZIP3, E2F1, E2F2, E2F3, E2F4, E2F6, E2F7, E2F8, E4F1, EAF1, EAF2,
EAPP, EARS2, EBAG9, EBAG9P1, EBF1, EBF2, EBF4, EBLN3P, EBNA1BP2, EBP, EBPL, ECD, ECE1, ECE1-AS1, ECE2, ECEL1, ECH1, ECHDC1, ECHDC2, ECHDC3, ECHS1, ECI1, ECI1-AS1, ECI2, ECI2-DT,
ECM1, ECM1P1, ECPAS, ECSIT, ECT2, EDAR, EDARADD, EDC3, EDC4, EDEM1, EDEM2, EDEM3, EDF1, EDIL3, EDIL3-DT, EDN1, EDN2, EDN3, EDNRA, EDRF1, EDRF1-AS1, EDRF1-DT, EEA1, EED, EEF1A1,
EEF1A1P14, EEF1A1P16, EEF1A1P23, EEF1A1P4, EEF1A1P45, EEF1A2, EEF1AKMT1, EEF1AKMT2, EEF1AKMT3, EEF1B2, EEF1B2P5, EEF1B2P7, EEF1D, EEF1DP5, EEF1E1, EEF1G, EEF1GP7, EEF2, EEF2K, EEF2KMT, EEFSEC, EEIG1, EEIG2, EEPD1, EFCAB10,
EFCAB11, EFCAB12, EFCAB13, EFCAB14, EFCAB5, EFCAB6, EFCAB6-DT, EFCAB7, EFEMP1, EFEMP2, EFHB, EFHC1, EFHC2, EFHD1, EFHD2, EFL1, EFNA1, EFNA2, EFNA3, EFNA4, EFNA4-EFNA3, EFNA5, EFNB1, EFNB2, EFR3B,
EFTUD2, EGF, EGFL7, EGFL8, EGFLAM, EGFLAM-AS1, EGFLAM-AS4, EGFLAM-AS5, EGFR, EGLN1, EGLN2, EGLN3, EGOT, EGR1, EGR2, EGR3, EGR4, EHBP1, EHBP1-AS1, EHBP1L1, EHD1, EHD2, EHD3, EHD4, EHF,
EHHADH, EHMT1, EHMT2, EI24, EI24P1, EI24P6, EID1, EID2, EID2B, EID3, EIF1, EIF1AD, EIF1AX, EIF1AY, EIF1B, EIF1P4, EIF2A, EIF2AK1, EIF2AK2, EIF2AK3, EIF2AK3-DT, EIF2AK4, EIF2B1, EIF2B2, EIF2B3,
EIF2B4, EIF2B5, EIF2D, EIF2S1, EIF2S2, EIF2S3, EIF3A, EIF3B, EIF3D, EIF3E, EIF3F, EIF3G, EIF3H, EIF3I, EIF3J, EIF3J-DT, EIF3K, EIF3KP1, EIF3KP2, EIF3L, EIF3M, EIF4A1, EIF4A2, EIF4A3, EIF4B,
EIF4BP2, EIF4BP8, EIF4E, EIF4E1B, EIF4E2, EIF4E3, EIF4EBP2, EIF4EBP3, EIF4ENIF1, EIF4G1, EIF4G2, EIF4G3, EIF4H, EIF5, EIF5A, EIF5A2, EIF5B, EIF6, EIPR1, ELAC1, ELAC2, ELANE, ELAPOR1, ELAPOR2, ELAVL1,
ELAVL2, ELAVL3, ELAVL4, ELF1, ELF2, ELF3, ELF4, ELFN1, ELFN1-AS1, ELFN2, ELK1, ELK1P1, ELK3, ELK4, ELL, ELL2, ELL3, ELMO1, ELMO2, ELMO3, ELMOD1, ELMOD2, ELMOD3, ELN, ELN-AS1,
ELOA, ELOA-AS1, ELOA2, ELOB, ELOC, ELOCP18, ELOF1, ELOVL1, ELOVL2, ELOVL2-AS1, ELOVL3, ELOVL5, ELOVL6, ELOVL7, ELP1, ELP2, ELP3, ELP4, ELP5, ELP6, EMB, EMC1, EMC1-AS1, EMC10, EMC2,
EMC3, EMC4, EMC6, EMC7, EMC8, EMC9, EMD, EME1, EME2, EMG1, EMG1-1, EML1, EML2, EML2-AS1, EML3, EML4, EML4-AS1, EML5, EML6, EMP1, EMP2, EMP3, EMSY, EMSY-DT, EMX1,
EMX2, EMX2OS, EN2, EN2-DT, ENAH, ENC1, ENDOD1, ENDOG, ENDOV, ENG, ENGASE, ENKD1, ENKUR, ENO1, ENO1-AS1, ENO2, ENO3, ENO4, ENOPH1, ENOSF1, ENOX1, ENOX2, ENPP1, ENPP2, ENPP3,
ENPP4, ENSA, ENSG00000004866, ENSG00000063587, ENSG00000064489, ENSG00000100101, ENSG00000103472, ENSG00000105793, ENSG00000105889, ENSG00000106540, ENSG00000111671, ENSG00000111780, ENSG00000111850, ENSG00000112541, ENSG00000115239, ENSG00000116957, ENSG00000119812, ENSG00000120341, ENSG00000120709, ENSG00000123447, ENSG00000124224, ENSG00000124593, ENSG00000125514, ENSG00000125695, ENSG00000126861,
ENSG00000130703, ENSG00000132832, ENSG00000133808, ENSG00000133961, ENSG00000137843, ENSG00000139323, ENSG00000139656, ENSG00000140650, ENSG00000141858, ENSG00000141979, ENSG00000142539, ENSG00000144455, ENSG00000144785, ENSG00000145075, ENSG00000145391, ENSG00000145979, ENSG00000146147, ENSG00000148362, ENSG00000149557, ENSG00000151067, ENSG00000151327, ENSG00000151611, ENSG00000152926, ENSG00000154874, ENSG00000156273,
ENSG00000158169, ENSG00000158747, ENSG00000159216, ENSG00000159239, ENSG00000159247, ENSG00000159712, ENSG00000162840, ENSG00000163156, ENSG00000163602, ENSG00000164053, ENSG00000164393, ENSG00000164616, ENSG00000166104, ENSG00000166272, ENSG00000166848, ENSG00000167459, ENSG00000167774, ENSG00000167807, ENSG00000168746, ENSG00000168852, ENSG00000169084, ENSG00000169093, ENSG00000170919, ENSG00000171570, ENSG00000171714,
ENSG00000172014, ENSG00000173366, ENSG00000174840, ENSG00000175170, ENSG00000175779, ENSG00000176124, ENSG00000176268, ENSG00000176654, ENSG00000176659, ENSG00000176700, ENSG00000176912, ENSG00000176933, ENSG00000177337, ENSG00000177418, ENSG00000177447, ENSG00000177738, ENSG00000177822, ENSG00000178458, ENSG00000178636, ENSG00000178660, ENSG00000178734, ENSG00000178882, ENSG00000179038, ENSG00000179082, ENSG00000179101,
ENSG00000179362, ENSG00000180015, ENSG00000180071, ENSG00000180385, ENSG00000181135, ENSG00000181222, ENSG00000181355, ENSG00000181741, ENSG00000182057, ENSG00000182257, ENSG00000182621, ENSG00000182912, ENSG00000183055, ENSG00000183148, ENSG00000183308, ENSG00000183514, ENSG00000183586, ENSG00000183674, ENSG00000183929, ENSG00000184012, ENSG00000184220, ENSG00000184414, ENSG00000185168, ENSG00000185203, ENSG00000185960,
ENSG00000186047, ENSG00000186076, ENSG00000186184, ENSG00000186301, ENSG00000186369, ENSG00000186448, ENSG00000186854, ENSG00000187534, ENSG00000187695, ENSG00000188002, ENSG00000188086, ENSG00000188185, ENSG00000188223, ENSG00000188365, ENSG00000188459, ENSG00000188850, ENSG00000196096, ENSG00000196295, ENSG00000196605, ENSG00000196741, ENSG00000196826, ENSG00000196951, ENSG00000197099, ENSG00000197182, ENSG00000197445,
ENSG00000197536, ENSG00000197582, ENSG00000197670, ENSG00000197692, ENSG00000197912, ENSG00000197943, ENSG00000198106, ENSG00000198211, ENSG00000198923, ENSG00000198948, ENSG00000200084, ENSG00000200198, ENSG00000201458, ENSG00000201882, ENSG00000202093, ENSG00000202360, ENSG00000203321, ENSG00000203441, ENSG00000203497, ENSG00000203546, ENSG00000203647, ENSG00000203706, ENSG00000203709, ENSG00000203761, ENSG00000203804,
ENSG00000204053, ENSG00000204055, ENSG00000204060, ENSG00000204121, ENSG00000204183, ENSG00000204188, ENSG00000204434, ENSG00000204685, ENSG00000204709, ENSG00000204791, ENSG00000204860, ENSG00000204872, ENSG00000205360, ENSG00000205361, ENSG00000205464, ENSG00000205534, ENSG00000205596, ENSG00000205622, ENSG00000205625, ENSG00000205794, ENSG00000205822, ENSG00000206090, ENSG00000206120, ENSG00000206145, ENSG00000206417,
ENSG00000206549, ENSG00000206828, ENSG00000207922, ENSG00000211673, ENSG00000211808, ENSG00000212127, ENSG00000212528, ENSG00000212978, ENSG00000212994, ENSG00000213018, ENSG00000213025, ENSG00000213028, ENSG00000213122, ENSG00000213128, ENSG00000213150, ENSG00000213160, ENSG00000213204, ENSG00000213228, ENSG00000213262, ENSG00000213310, ENSG00000213438, ENSG00000213526, ENSG00000213561, ENSG00000213644, ENSG00000213711,
ENSG00000213881, ENSG00000213885, ENSG00000213888, ENSG00000213904, ENSG00000213997, ENSG00000214027, ENSG00000214041, ENSG00000214106, ENSG00000214121, ENSG00000214145, ENSG00000214189, ENSG00000214200, ENSG00000214222, ENSG00000214265, ENSG00000214289, ENSG00000214347, ENSG00000214369, ENSG00000214439, ENSG00000214546, ENSG00000214559, ENSG00000214659, ENSG00000214759, ENSG00000214796, ENSG00000214812, ENSG00000214826,
ENSG00000214875, ENSG00000214900, ENSG00000214999, ENSG00000215006, ENSG00000215067, ENSG00000215110, ENSG00000215154, ENSG00000215158, ENSG00000215177, ENSG00000215210, ENSG00000215296, ENSG00000215380, ENSG00000215440, ENSG00000215447, ENSG00000215452, ENSG00000215464, ENSG00000215483, ENSG00000215493, ENSG00000215790, ENSG00000215802, ENSG00000215838, ENSG00000215864, ENSG00000215878, ENSG00000216331, ENSG00000216364,
ENSG00000216378, ENSG00000216519, ENSG00000216523, ENSG00000216621, ENSG00000216657, ENSG00000216740, ENSG00000216775, ENSG00000216906, ENSG00000217078, ENSG00000217094, ENSG00000217314, ENSG00000217372, ENSG00000217495, ENSG00000217746, ENSG00000217801, ENSG00000217825, ENSG00000217862, ENSG00000217897, ENSG00000218018, ENSG00000218048, ENSG00000218180, ENSG00000218198, ENSG00000218313, ENSG00000218483, ENSG00000218537,
ENSG00000218574, ENSG00000218586, ENSG00000218617, ENSG00000218976, ENSG00000218996, ENSG00000219085, ENSG00000219159, ENSG00000219294, ENSG00000219491, ENSG00000219608, ENSG00000219681, ENSG00000219682, ENSG00000219702, ENSG00000219891, ENSG00000219992, ENSG00000219993, ENSG00000220204, ENSG00000220347, ENSG00000220378, ENSG00000220412, ENSG00000220739, ENSG00000220804, ENSG00000220871, ENSG00000221042, ENSG00000221406,
ENSG00000221514, ENSG00000221990, ENSG00000222030, ENSG00000222895, ENSG00000223012, ENSG00000223282, ENSG00000223349, ENSG00000223375, ENSG00000223391, ENSG00000223398, ENSG00000223401, ENSG00000223419, ENSG00000223458, ENSG00000223473, ENSG00000223475, ENSG00000223478, ENSG00000223479, ENSG00000223485, ENSG00000223503, ENSG00000223505, ENSG00000223508, ENSG00000223635, ENSG00000223650, ENSG00000223653, ENSG00000223688,
ENSG00000223721, ENSG00000223725, ENSG00000223734, ENSG00000223741, ENSG00000223745, ENSG00000223768, ENSG00000223774, ENSG00000223782, ENSG00000223791, ENSG00000223797, ENSG00000223799, ENSG00000223804, ENSG00000223813, ENSG00000223828, ENSG00000223843, ENSG00000223849, ENSG00000223864, ENSG00000223866, ENSG00000223910, ENSG00000223935, ENSG00000223968, ENSG00000224001, ENSG00000224012, ENSG00000224032, ENSG00000224043,
ENSG00000224066, ENSG00000224078, ENSG00000224086, ENSG00000224093, ENSG00000224110, ENSG00000224128, ENSG00000224157, ENSG00000224187, ENSG00000224195, ENSG00000224204, ENSG00000224251, ENSG00000224256, ENSG00000224263, ENSG00000224291, ENSG00000224307, ENSG00000224311, ENSG00000224321, ENSG00000224358, ENSG00000224361, ENSG00000224366, ENSG00000224407, ENSG00000224418, ENSG00000224426, ENSG00000224436, ENSG00000224441,
ENSG00000224465, ENSG00000224467, ENSG00000224486, ENSG00000224505, ENSG00000224535, ENSG00000224547, ENSG00000224565, ENSG00000224579, ENSG00000224584, ENSG00000224614, ENSG00000224616, ENSG00000224647, ENSG00000224669, ENSG00000224680, ENSG00000224701, ENSG00000224727, ENSG00000224771, ENSG00000224786, ENSG00000224816, ENSG00000224826, ENSG00000224851, ENSG00000224856, ENSG00000224886, ENSG00000224896, ENSG00000224897,
ENSG00000224936, ENSG00000224943, ENSG00000224967, ENSG00000224988, ENSG00000225027, ENSG00000225039, ENSG00000225046, ENSG00000225108, ENSG00000225138, ENSG00000225173, ENSG00000225185, ENSG00000225205, ENSG00000225216, ENSG00000225259, ENSG00000225264, ENSG00000225297, ENSG00000225333, ENSG00000225336, ENSG00000225347, ENSG00000225360, ENSG00000225365, ENSG00000225386, ENSG00000225398, ENSG00000225407, ENSG00000225416,
ENSG00000225422, ENSG00000225446, ENSG00000225480, ENSG00000225506, ENSG00000225510, ENSG00000225511, ENSG00000225513, ENSG00000225642, ENSG00000225672, ENSG00000225675, ENSG00000225678, ENSG00000225712, ENSG00000225720, ENSG00000225727, ENSG00000225730, ENSG00000225741, ENSG00000225746, ENSG00000225760, ENSG00000225779, ENSG00000225806, ENSG00000225808, ENSG00000225813, ENSG00000225842, ENSG00000225850, ENSG00000225880,
ENSG00000225914, ENSG00000225920, ENSG00000225935, ENSG00000225949, ENSG00000225969, ENSG00000225975, ENSG00000225978, ENSG00000225979, ENSG00000225981, ENSG00000225984, ENSG00000226013, ENSG00000226025, ENSG00000226038, ENSG00000226048, ENSG00000226055, ENSG00000226059, ENSG00000226067, ENSG00000226068, ENSG00000226074, ENSG00000226133, ENSG00000226193, ENSG00000226200, ENSG00000226212, ENSG00000226239, ENSG00000226243,
ENSG00000226314, ENSG00000226330, ENSG00000226355, ENSG00000226386, ENSG00000226389, ENSG00000226419, ENSG00000226435, ENSG00000226441, ENSG00000226445, ENSG00000226465, ENSG00000226472, ENSG00000226515, ENSG00000226564, ENSG00000226580, ENSG00000226595, ENSG00000226604, ENSG00000226641, ENSG00000226644, ENSG00000226659, ENSG00000226668, ENSG00000226702, ENSG00000226747, ENSG00000226756, ENSG00000226767, ENSG00000226803,
ENSG00000226819, ENSG00000226822, ENSG00000226840, ENSG00000226853, ENSG00000226856, ENSG00000226864, ENSG00000226881, ENSG00000226900, ENSG00000226912, ENSG00000226942, ENSG00000226944, ENSG00000226945, ENSG00000226954, ENSG00000226962, ENSG00000226964, ENSG00000226965, ENSG00000226968, ENSG00000226987, ENSG00000227008, ENSG00000227028, ENSG00000227036, ENSG00000227038, ENSG00000227068, ENSG00000227078, ENSG00000227080,
ENSG00000227110, ENSG00000227141, ENSG00000227175, ENSG00000227195, ENSG00000227201, ENSG00000227224, ENSG00000227236, ENSG00000227245, ENSG00000227262, ENSG00000227370, ENSG00000227383, ENSG00000227398, ENSG00000227438, ENSG00000227482, ENSG00000227486, ENSG00000227492, ENSG00000227508, ENSG00000227540, ENSG00000227543, ENSG00000227589, ENSG00000227634, ENSG00000227671, ENSG00000227702, ENSG00000227706, ENSG00000227722,
ENSG00000227742, ENSG00000227766, ENSG00000227775, ENSG00000227790, ENSG00000227799, ENSG00000227803, ENSG00000227838, ENSG00000227857, ENSG00000227907, ENSG00000227938, ENSG00000227946, ENSG00000227953, ENSG00000227959, ENSG00000227968, ENSG00000227969, ENSG00000227971, ENSG00000228007, ENSG00000228015, ENSG00000228043, ENSG00000228044, ENSG00000228056, ENSG00000228065, ENSG00000228144, ENSG00000228167, ENSG00000228169,
ENSG00000228175, ENSG00000228201, ENSG00000228236, ENSG00000228242, ENSG00000228247, ENSG00000228252, ENSG00000228265, ENSG00000228274, ENSG00000228288, ENSG00000228293, ENSG00000228295, ENSG00000228318, ENSG00000228323, ENSG00000228327, ENSG00000228330, ENSG00000228340, ENSG00000228347, ENSG00000228350, ENSG00000228393, ENSG00000228404, ENSG00000228420, ENSG00000228432, ENSG00000228437, ENSG00000228445, ENSG00000228485,
ENSG00000228506, ENSG00000228507, ENSG00000228512, ENSG00000228589, ENSG00000228616, ENSG00000228624, ENSG00000228626, ENSG00000228667, ENSG00000228685, ENSG00000228700, ENSG00000228702, ENSG00000228703, ENSG00000228709, ENSG00000228737, ENSG00000228750, ENSG00000228757, ENSG00000228782, ENSG00000228791, ENSG00000228801, ENSG00000228810, ENSG00000228839, ENSG00000228901, ENSG00000228903, ENSG00000228917, ENSG00000228933,
ENSG00000228935, ENSG00000228953, ENSG00000228956, ENSG00000229017, ENSG00000229036, ENSG00000229048, ENSG00000229064, ENSG00000229068, ENSG00000229083, ENSG00000229112, ENSG00000229119, ENSG00000229152, ENSG00000229162, ENSG00000229167, ENSG00000229201, ENSG00000229204, ENSG00000229217, ENSG00000229228, ENSG00000229241, ENSG00000229273, ENSG00000229276, ENSG00000229282, ENSG00000229291, ENSG00000229294, ENSG00000229299,
ENSG00000229303, ENSG00000229331, ENSG00000229332, ENSG00000229334, ENSG00000229360, ENSG00000229388, ENSG00000229401, ENSG00000229407, ENSG00000229421, ENSG00000229486, ENSG00000229498, ENSG00000229519, ENSG00000229539, ENSG00000229559, ENSG00000229582, ENSG00000229598, ENSG00000229608, ENSG00000229609, ENSG00000229647, ENSG00000229652, ENSG00000229666, ENSG00000229692, ENSG00000229694, ENSG00000229715, ENSG00000229766,
ENSG00000229862, ENSG00000229886, ENSG00000229921, ENSG00000229922, ENSG00000229931, ENSG00000229947, ENSG00000229948, ENSG00000229970, ENSG00000229979, ENSG00000229989, ENSG00000230003, ENSG00000230021, ENSG00000230024, ENSG00000230051, ENSG00000230061, ENSG00000230084, ENSG00000230091, ENSG00000230104, ENSG00000230121, ENSG00000230124, ENSG00000230142, ENSG00000230155, ENSG00000230157, ENSG00000230185, ENSG00000230191,
ENSG00000230204, ENSG00000230258, ENSG00000230310, ENSG00000230337, ENSG00000230398, ENSG00000230400, ENSG00000230415, ENSG00000230418, ENSG00000230438, ENSG00000230457, ENSG00000230500, ENSG00000230501, ENSG00000230515, ENSG00000230521, ENSG00000230530, ENSG00000230555, ENSG00000230558, ENSG00000230570, ENSG00000230618, ENSG00000230641, ENSG00000230647, ENSG00000230658, ENSG00000230695, ENSG00000230710, ENSG00000230715,
ENSG00000230731, ENSG00000230789, ENSG00000230832, ENSG00000230833, ENSG00000230866, ENSG00000230899, ENSG00000230910, ENSG00000230946, ENSG00000230952, ENSG00000230955, ENSG00000230980, ENSG00000230990, ENSG00000230992, ENSG00000231027, ENSG00000231079, ENSG00000231100, ENSG00000231113, ENSG00000231150, ENSG00000231154, ENSG00000231160, ENSG00000231170, ENSG00000231187, ENSG00000231188, ENSG00000231207, ENSG00000231210,
ENSG00000231231, ENSG00000231234, ENSG00000231236, ENSG00000231265, ENSG00000231294, ENSG00000231304, ENSG00000231310, ENSG00000231344, ENSG00000231369, ENSG00000231378, ENSG00000231414, ENSG00000231424, ENSG00000231441, ENSG00000231467, ENSG00000231470, ENSG00000231471, ENSG00000231480, ENSG00000231512, ENSG00000231529, ENSG00000231544, ENSG00000231547, ENSG00000231561, ENSG00000231566, ENSG00000231584, ENSG00000231622,
ENSG00000231654, ENSG00000231703, ENSG00000231711, ENSG00000231712, ENSG00000231715, ENSG00000231739, ENSG00000231747, ENSG00000231770, ENSG00000231793, ENSG00000231795, ENSG00000231822, ENSG00000231837, ENSG00000231840, ENSG00000231856, ENSG00000231881, ENSG00000231909, ENSG00000231920, ENSG00000231933, ENSG00000231976, ENSG00000231991, ENSG00000232022, ENSG00000232044, ENSG00000232046, ENSG00000232065, ENSG00000232098,
ENSG00000232104, ENSG00000232105, ENSG00000232118, ENSG00000232142, ENSG00000232202, ENSG00000232212, ENSG00000232220, ENSG00000232230, ENSG00000232298, ENSG00000232406, ENSG00000232412, ENSG00000232455, ENSG00000232474, ENSG00000232480, ENSG00000232503, ENSG00000232504, ENSG00000232518, ENSG00000232542, ENSG00000232559, ENSG00000232599, ENSG00000232624, ENSG00000232675, ENSG00000232696, ENSG00000232725, ENSG00000232735,
ENSG00000232756, ENSG00000232807, ENSG00000232848, ENSG00000232873, ENSG00000232874, ENSG00000232879, ENSG00000232896, ENSG00000232909, ENSG00000232912, ENSG00000232983, ENSG00000233008, ENSG00000233018, ENSG00000233020, ENSG00000233038, ENSG00000233047, ENSG00000233058, ENSG00000233081, ENSG00000233098, ENSG00000233108, ENSG00000233117, ENSG00000233170, ENSG00000233203, ENSG00000233225, ENSG00000233235, ENSG00000233246,
ENSG00000233255, ENSG00000233270, ENSG00000233318, ENSG00000233328, ENSG00000233349, ENSG00000233352, ENSG00000233396, ENSG00000233410, ENSG00000233483, ENSG00000233487, ENSG00000233491, ENSG00000233492, ENSG00000233509, ENSG00000233526, ENSG00000233529, ENSG00000233547, ENSG00000233613, ENSG00000233626, ENSG00000233639, ENSG00000233656, ENSG00000233664, ENSG00000233672, ENSG00000233695, ENSG00000233720, ENSG00000233730,
ENSG00000233751, ENSG00000233780, ENSG00000233797, ENSG00000233806, ENSG00000233825, ENSG00000233832, ENSG00000233858, ENSG00000233860, ENSG00000233871, ENSG00000233872, ENSG00000233902, ENSG00000233937, ENSG00000233974, ENSG00000233975, ENSG00000234001, ENSG00000234008, ENSG00000234041, ENSG00000234062, ENSG00000234076, ENSG00000234142, ENSG00000234177, ENSG00000234193, ENSG00000234207, ENSG00000234219, ENSG00000234228,
ENSG00000234233, ENSG00000234261, ENSG00000234279, ENSG00000234283, ENSG00000234323, ENSG00000234336, ENSG00000234350, ENSG00000234352, ENSG00000234367, ENSG00000234383, ENSG00000234384, ENSG00000234388, ENSG00000234476, ENSG00000234494, ENSG00000234509, ENSG00000234515, ENSG00000234535, ENSG00000234556, ENSG00000234569, ENSG00000234571, ENSG00000234636, ENSG00000234678, ENSG00000234685, ENSG00000234688, ENSG00000234690,
ENSG00000234695, ENSG00000234699, ENSG00000234775, ENSG00000234784, ENSG00000234789, ENSG00000234811, ENSG00000234816, ENSG00000234832, ENSG00000234927, ENSG00000234928, ENSG00000234961, ENSG00000234967, ENSG00000235010, ENSG00000235013, ENSG00000235021, ENSG00000235035, ENSG00000235042, ENSG00000235044, ENSG00000235045, ENSG00000235058, ENSG00000235060, ENSG00000235062, ENSG00000235079, ENSG00000235083, ENSG00000235084,
ENSG00000235102, ENSG00000235108, ENSG00000235121, ENSG00000235151, ENSG00000235159, ENSG00000235214, ENSG00000235237, ENSG00000235243, ENSG00000235280, ENSG00000235285, ENSG00000235303, ENSG00000235308, ENSG00000235354, ENSG00000235369, ENSG00000235371, ENSG00000235382, ENSG00000235408, ENSG00000235420, ENSG00000235422, ENSG00000235494, ENSG00000235497, ENSG00000235501, ENSG00000235510, ENSG00000235586, ENSG00000235595,
ENSG00000235665, ENSG00000235734, ENSG00000235763, ENSG00000235785, ENSG00000235790, ENSG00000235804, ENSG00000235819, ENSG00000235848, ENSG00000235910, ENSG00000235911, ENSG00000235929, ENSG00000235930, ENSG00000235944, ENSG00000235945, ENSG00000235994, ENSG00000236008, ENSG00000236017, ENSG00000236021, ENSG00000236054, ENSG00000236107, ENSG00000236153, ENSG00000236164, ENSG00000236172, ENSG00000236200, ENSG00000236248,
ENSG00000236255, ENSG00000236269, ENSG00000236277, ENSG00000236278, ENSG00000236281, ENSG00000236285, ENSG00000236292, ENSG00000236307, ENSG00000236318, ENSG00000236333, ENSG00000236347, ENSG00000236349, ENSG00000236352, ENSG00000236355, ENSG00000236405, ENSG00000236445, ENSG00000236500, ENSG00000236504, ENSG00000236514, ENSG00000236519, ENSG00000236527, ENSG00000236542, ENSG00000236555, ENSG00000236569, ENSG00000236591,
ENSG00000236617, ENSG00000236643, ENSG00000236658, ENSG00000236677, ENSG00000236698, ENSG00000236710, ENSG00000236711, ENSG00000236751, ENSG00000236779, ENSG00000236807, ENSG00000236816, ENSG00000236869, ENSG00000236936, ENSG00000236953, ENSG00000236993, ENSG00000237004, ENSG00000237021, ENSG00000237054, ENSG00000237073, ENSG00000237074, ENSG00000237092, ENSG00000237126, ENSG00000237141, ENSG00000237158, ENSG00000237166,
ENSG00000237174, ENSG00000237193, ENSG00000237242, ENSG00000237265, ENSG00000237274, ENSG00000237276, ENSG00000237298, ENSG00000237301, ENSG00000237351, ENSG00000237352, ENSG00000237380, ENSG00000237436, ENSG00000237453, ENSG00000237499, ENSG00000237514, ENSG00000237517, ENSG00000237525, ENSG00000237530, ENSG00000237557, ENSG00000237601, ENSG00000237637, ENSG00000237653, ENSG00000237672, ENSG00000237691, ENSG00000237753,
ENSG00000237757, ENSG00000237758, ENSG00000237786, ENSG00000237797, ENSG00000237848, ENSG00000237854, ENSG00000237863, ENSG00000237864, ENSG00000237879, ENSG00000237892, ENSG00000237920, ENSG00000237945, ENSG00000237955, ENSG00000237964, ENSG00000237979, ENSG00000237980, ENSG00000237987, ENSG00000238018, ENSG00000238042, ENSG00000238045, ENSG00000238058, ENSG00000238059, ENSG00000238123, ENSG00000238132, ENSG00000238139,
ENSG00000238141, ENSG00000238143, ENSG00000238156, ENSG00000238164, ENSG00000238166, ENSG00000238168, ENSG00000238178, ENSG00000238221, ENSG00000238266, ENSG00000238268, ENSG00000238279, ENSG00000238287, ENSG00000238290, ENSG00000238344, ENSG00000239207, ENSG00000239263, ENSG00000239332, ENSG00000239445, ENSG00000239500, ENSG00000239503, ENSG00000239517, ENSG00000239523, ENSG00000239552, ENSG00000239569, ENSG00000239607,
ENSG00000239614, ENSG00000239719, ENSG00000239793, ENSG00000239828, ENSG00000239899, ENSG00000239911, ENSG00000239944, ENSG00000239969, ENSG00000239985, ENSG00000240006, ENSG00000240050, ENSG00000240063, ENSG00000240163, ENSG00000240216, ENSG00000240281, ENSG00000240291, ENSG00000240328, ENSG00000240338, ENSG00000240429, ENSG00000240520, ENSG00000240524, ENSG00000240652, ENSG00000240667, ENSG00000240673, ENSG00000240777,
ENSG00000240790, ENSG00000240875, ENSG00000240992, ENSG00000241143, ENSG00000241146, ENSG00000241439, ENSG00000241456, ENSG00000241690, ENSG00000241695, ENSG00000241721, ENSG00000241754, ENSG00000241777, ENSG00000241846, ENSG00000241859, ENSG00000241907, ENSG00000241975, ENSG00000241985, ENSG00000241990, ENSG00000241991, ENSG00000241993, ENSG00000242073, ENSG00000242147, ENSG00000242150, ENSG00000242154, ENSG00000242162,
ENSG00000242242, ENSG00000242244, ENSG00000242262, ENSG00000242267, ENSG00000242307, ENSG00000242308, ENSG00000242337, ENSG00000242387, ENSG00000242444, ENSG00000242507, ENSG00000242527, ENSG00000242529, ENSG00000242531, ENSG00000242598, ENSG00000242736, ENSG00000242759, ENSG00000242770, ENSG00000242791, ENSG00000242797, ENSG00000242814, ENSG00000242915, ENSG00000242948, ENSG00000243022, ENSG00000243024, ENSG00000243295,
ENSG00000243300, ENSG00000243440, ENSG00000243479, ENSG00000243491, ENSG00000243507, ENSG00000243538, ENSG00000243621, ENSG00000243679, ENSG00000243766, ENSG00000243930, ENSG00000244036, ENSG00000244153, ENSG00000244167, ENSG00000244239, ENSG00000244265, ENSG00000244283, ENSG00000244300, ENSG00000244301, ENSG00000244310, ENSG00000244321, ENSG00000244422, ENSG00000244513, ENSG00000244541, ENSG00000244560, ENSG00000244561

Factor: SMC3 (structural maintenance of chromosomes 3)
